Nicotinic acetylcholine receptor
Homo sapiens, Harmonizome dataset InterPro Predicted Protein Domain Annotations

Link: https://www.ebi.ac.uk/interpro/entry/IPR002394
Set type: protein domain
Association: protein-protein domain associations by sequence similarity to domain signatures
Measurement: association by computational motif search

Genes (16):
CHRNA1, CHRNA10, CHRNA2, CHRNA3, CHRNA4, CHRNA5, CHRNA6, CHRNA7, CHRNA9, CHRNB1, CHRNB2, CHRNB3, CHRNB4, CHRND, CHRNE, CHRNG
